ZNF547 (zinc finger protein 547)
Homo sapiens, ChEA3 tissue library, ovary

Content: genes co-expressed with the factor in samples of this tissue

Co-expressed genes (300):
ST13P5 OR14K1 HTR2A INHCAP SPANXN5 RP11-260N14.1 RP11-424E7.6 RP11-272L13.4 GS1-531I17.2 OR52U1P RP3-343K2.4 ZSWIM5P3 RP11-136I14.3 MIPEPP3 ZFY YME1L1P1 MFAP1P1 PABPC1P9 RP11-451F14.1 RP11-3M1.3 LILRP2 APOOP3 CLEC6A RP11-108N13.1 RP11-248J23.5
FP325317.1 MTCO2P21 CYCSP24 DUSP21 CTC-303L1.1 ATXN7L2 CFAP45 TMED10P2 RP11-188I24.1 PPM1J MARK3P3 TRBV5-1 AC013268.3 MTCYBP32 HDX RP11-570P14.1 PSMA2P1 GGTA1P RP11-453E17.4 FTH1P11 MTND5P19 DCAF13P1 RP13-383K5.4 AC006335.11 AP000351.3
USP50 RP11-340M11.1 RP13-39P12.2 BMPR1AP1 RAB28P5 HOXB4 RP11-403P17.5 CCDC150P1 PTMAP2 MTRF1 AC004453.8 HEMGN MSMP RP11-532L16.1 MRPS35P3 RP3-455H14.1 PIGCP1 VDAC1P5 GS1-124K5.10 MRPL53P1 ARL14EPL SEPHS1P7 CCDC17 FRG1KP AC005682.6
AC073150.6 CTXND1 RP11-467L19.11 MTND3P10 RP11-425L10.1 FAM47DP RP11-141P6.1 SPINK13 RP11-93M12.1 RPL31P52 RP11-618P13.1 AC010900.2 RP11-9J18.1 RP4-633I8.3 RP11-190A12.7 RPL35P2 ZIK1P1 TRIM43CP OR14A16 RP1-3E10.2 NRDE2 SLC24A3 RP11-686D22.10 CYP17A1 TRIM64
HSPA8P3 AQP7P1 MTND4P35 RP11-114H7.1 TRHR SPRED2 RP11-160C18.2 PSMB3P2 GCNT2P1 RP11-366M4.11 C10orf90 AC010150.1 TRIM60P14 PRH2 BTF3P12 MARK2P8 ZMAT4 EGF SALL3 RP11-524C21.1 RP11-308D16.1 RP11-137N23.1 HS6ST2 LRRC27 RP11-347C18.1
RP13-512J5.1 WDR7 CAPNS2 GOLGA1 UBASH3A PMP2 DRD2 WIF1 TTC12 SELE AC084219.2 TMSB4XP4 RPL7P59 KDM4D C9orf153 RSL24D1P8 RP3-407E4.3 ADIG AHCYP4 RAC1P4 RNF32 RPS4XP22 MMP8 IL7 SPAG6
PRRT1 RAET1K ECT2L EIF4E2 AC006987.4 FAM124B KCNJ18 CTD-3030D20.1 PRSS42P PLAAT5 DYNC1I1 GALNTL5 SIGLEC7 TESPA1 RP11-77H9.1 GOLGA8H SUDS3P1 FCRL6 AL365202.1 DDX18P5 ZKSCAN2 RPL21P10 ZNF81 GRIN3A HAUS6P1
IGKV1OR10-1 CPEB3 NUBPL ESAM FDPSP1 C9orf57 C1orf174 P2RY12 POLN EIF2AK3 GRM8 BNIP3P42 KCNH8 TMSB4Y RNASEH2B REC114 CFAP299 GOLGA8O CH17-140K24.5 NSMAF ENPP3 CYB561A3 ROPN1 SIRAL1 HNRNPA1P46
CTD-2140B24.4 RP4-593M8.1 RP1-7G5.5 RP4-738P11.4 ELMO1 RPS3P6 OTUD6A LMO2 NFAM1 DDX11L16 AC096664.1 RP11-395C17.1 CREM RP3-510O8.3 CTNNA3 GLRA1 BMS1P17 SPATA31H1 APOBEC3G ABC14-864958H18.2 SEPTIN7P8 SYF2 CFAP210 IPO8P1 KRT18P41
TPST2P1 RP11-146E13.5 LRRC4C MTBP OTOR CDC40 TRMT10A RP11-448K10.1 CEP170P1 SAMD15 ARMC2 NFYA MDH1B FGF22 AKAP4 EIF1AY RPL5P6 TLCD5 RPS3AP4 ENO4 RNF20 GRIN2B RP11-1016B18.1 EEF1B2P1 MTCO2P27
ZC3H11B SUN5 DAQB-143M3.10 CWF19L2 RP11-562A8.1 TARM1 THOC2 RAC1P3 FXR1 REEP2 KLHL3 CNTD1 RAD9B TAS2R10 PCDHGC5 NEK4 RP11-241F15.1 AKR1B1P1 LRRC37A16P ABCC12 RIMS1 RAD21L1 NF1P9 GNG2 RAP2C
EIF4E1B GAPDHP32 CCL13 EFCAB5 NME9 SORCS3 USP17L6P RNF25 DPCD ZNF106 CTA-246H3.11 RP11-848G14.2 SLC22A5 NYAP2 HEY1 SLC8A3 RP11-290L7.5 OR4G1P RP11-284B18.3 ADCY10 CLCN1 ATG14 CLPSL1 TTLL13 OR4G11P
